congenital adrenal insufficiency
Homo sapiens, Rat Genome Database disease ontology annotations

An adrenal gland disease that is characterized by cortisol deficiency, hypoaldosteronism and excessive or insufficient sex hormones, has material basis in the mutation in the gene for 21-hydroxylase, 11beta-hydroxylase, 3beta-hydroxysteroid, 17alpha-hydroxylase or 20,22-desmolase.

Identifier: DOID:0050546
Synonyms: congenital adrenal insufficiency, with 46,XY sex reversal; CONGENITAL ADRENAL INSUFFICIENCY WITH 46, XY SEX REVERSAL OR 46,XY DISORDER OF SEX DEVELOPMENT-ADRENAL INSUFFICIENCY DUE TO CYP11A1 DEFICIENCY; congenital adrenal insufficiency, with 46,XY sex reversal, partial or complete; CYP11A1-RELATED CONDITION; P450scc deficiency
Parent terms: is a autosomal dominant disease; is a autosomal recessive disease; is a physical disorder; is a 46,XY complete gonadal dysgenesis; is a Adrenal Insufficiency
Evidence codes: EXP inferred from experiment; IAGP association of genotype and phenotype

Genes annotated directly (1):
- CYP11A1 (cytochrome P450 family 11 subfamily A member 1): EXP from CTD; IAGP from ClinVar; IAGP from OMIM; 6 more
